Gene list: 19061838-TableS4b
Species: Homo sapiens
Database: Harmonizome dataset GeneSigDB Published Gene Signatures
Study: PMID:19061838
Link: http://genesigdb.org/genesigdb/signaturedetail.jsp?signatureId=19061838-TableS4b
Set type: PubMedID
Association: gene-PubMedID associations by PubMedID of publication reporting gene signature
Measurement: association by data aggregation

Genes (68):
ACSL6, ACTN2, AP3S1, ASPSCR1, BCAP31, BMP4, BPNT2, C1QTNF3, CBR1, CEMIP2, COL7A1, CRYZ, CTNNA2, CTNNBL1, DPP4, DUT, DYNC1I1, FBXL5, FHIT, GALNT1, GGH, GLUL, GREB1, H2BC12, HEXA,
HSDL2, ITPR2, LAMA3, LEF1, LGALS8, LPIN1, MARCHF8, MERTK, MME, NEDD4, NEK3, NPR2, PANX1, PARVB, PREB, RAB4A, REG1A, REG3A, RHBG, RHOBTB1, RNF43, SAMM50, SIAH2, SLC13A3, SLC22A11,
SLC22A4, SLC5A6, SLC6A2, SMYD2, SPARCL1, SULT4A1, TBCA, TBX3, TCEAL1, THSD1, TIMM17A, TMCC1, TRIB2, TTC9, VSNL1, WASHC3, YPEL1, ZBTB18
